# ATF7 (activating transcription factor 7)

Organism: Homo sapiens
Source: RegNetwork

Targets (632):
AANAT, ABHD16A, ABRACL, ACAP3, ACBD4, ADAMTS17, ADAMTS3, ADGRG1, ADK, ADRA1B, ADRA2C, AHCYL2, ALG14, ALKAL2, ALKBH5, ALOX12-AS1, AMER2, AMIGO3, AMOTL2, ANAPC2, ANKRD11, ANKRD13C, ANKS1A, AP4S1, ARF1,
ARF4, ARHGEF10L, ARIH1, ARMCX1, ARMCX6, ARRB1, ASPSCR1, ATF2, ATF6B, ATG16L2, ATP2B1-AS1, ATP5MC1, ATP6V0C, ATRX, AUP1, B4GALNT4, B4GALT2, B4GALT3, BAMBI, BCL2L13, BRD2, C1orf21, C4orf33, C6orf47, CABP7,
CALHM1, CAMK2N1, CAMKV, CBARP, CBX4, CCDC47, CCDC8, CCDC85C, CCND2, CDC14B, CDH18, CDHR3, CDIP1, CDK2, CDK5R2, CDKL3, CDKL5, CDS2, CDX4, CELF6, CENPE, CEP126, CEP295NL, CEP55, CEP57,
CFL2, CGGBP1, CHD1, CHMP4B, CHPF, CHRNA3, CIAO2B, CIDECP1, CIRBP-AS1, CITED4, CLASP1, CLASP2, CLDN6, CLTB, CNNM4, CNOT12, CNTROB, COPA, CORO6, COX4I1, COX8A, CPSF7, CRABP2, CREM, CRY1,
CSDC2, CSNK1A1, CSNK1G2, CTBP2, CUL5, CUL9, CXCR5, CYRIB, CYSRT1, CYSTM1, DCAF6, DDX17, DDX19B, DDX28, DDX39B, DDX6, DLGAP1, DNAJB11, DNAJB2, DNAJC27, DNAJC7, DNAJC9, DNMBP, DNTTIP1, DQX1,
DUSP1, DUSP23, DYNC2LI1, EBF3, EFR3A, EGFL7, EHD1, EIF3A, EIF5, ELAVL1, ELL2, ELMO3, ELOVL5, EMC3, EML6, EMSY, ENOPH1, ENTPD4, EOGT, EPDR1, EPG5, ERBB2, ERC1, ERF, ERP29,
ETV2, FAM117B, FAM131A, FAM167A, FAM217B, FAM47E, FBXO4, FBXO42, FGF13, FGF9, FILIP1L, FKBP2, FLJ12825, FLNC, FLOT1, FLT1, FMR1, FN1, FOS, FOSB, FOXC1, FOXD3, FOXL2, FOXL3-OT1, FOXN1,
FOXP2, FRS3, GART, GATA3, GATA4, GCC1, GDNF, GFY, GGNBP2, GINM1, GK, GMPPB, GNB5, GNG4, GOLGB1, GOLPH3, GPBP1, GPM6B, GPR153, GPR20, GPRC5A, GRAMD1A, GUK1, H1-10-AS1, HCFC1,
HCN2, HDLBP, HGSNAT, HHEX, HHIP, HIC1, HID1, HIPK3, HIVEP2, HMX2, HNRNPA2B1, HNRNPA3, HNRNPU, HOMER1, HP1BP3, HR, HSPB8, HTRA2, IBA57, ICA1, IDH3G, IDI1, IER3, IFT140, IFT57,
IGF2BP2, IL11, IL23A, ILRUN, INHBE, INSYN1, INSYN2A, INTS7, IPO11, IRAG1-AS1, IRX6, ISCU, ISL2, ITFG2, ITM2C, IZUMO1, JAG2, JAK1, JDP2, JOSD1, JUNB, JUND, KAT14, KAT5, KAT7,
KATNIP, KBTBD6, KCNF1, KCNK12, KCNN2, KCTD1, KCTD15, KDELR1, KICS2, KIF17, KLF13, KLHL12, KRTAP5-AS1, KRTCAP2, LARP7, LBX1, LDAH, LDHA, LEKR1, LENG9, LGALS4, LGR5, LHX1, LIG3, LINC00602,
LINC01220, LINC03040, LMO4, LNP1, LOC100128164, LOC100506472, LOC283335, LOC642366, LOX, LPP, LRP3, LRP6, LRRC40, LRRC73, LRRC8A, LRRC8C-DT, LRRTM2, LTBP4, LY6G6D, LYN, MAFF, MAGI3, MAN1B1, MAP1LC3A, MAP2K1,
MAP3K13, MAP3K14-AS1, MAP4K5, MAPK9, MARK4, MAST1, MBNL1, MCAM, MDGA2, MED31, METTL4, MGA, MIER3, MINDY2, MIR1197, MIR1204, MIR124-2, MIR124-2HG, MIR132, MIR202, MIR212, MIR219A1, MIR299, MIR3175, MIR323A,
MIR329-1, MIR329-2, MIR3646, MIR3678, MIR378D2, MIR380, MIR411, MIR4310, MIR4444-1, MIR4646, MIR4687, MIR4692, MIR4733, MIR4738, MIR497HG, MIR670, MIR758, MIR9-2HG, MKLN1, MLF2, MOCS1, MOG, MON2, MORF4L2, MPZL3,
MRPL54, MRRF, MUC1, MXD1, MYADM, MYBL2, MYEF2, MYNN, NAV2, NCALD, NDEL1, NDUFA10, NDUFA13, NEDD1, NEFH, NEK1, NEO1, NEUROD6, NFIL3, NFKB1, NFKBIB, NFKBID, NICOL1, NOL4, NOVA1,
NPPC, NPTX1, NR2F1, NR3C1, NR4A2, NR4A3, NRIP3, NUBPL, NUDT3, OMA1, ONECUT2, OR1L8, OR6X1, OSM, OTUB2, OXSR1, PACRGL, PAG1, PAK1, PAQR4, PARD6A, PAX6, PAX6-AS1, PCDH7, PCDH9,
PCDHAC2, PCYT1A, PDLIM3, PEG3, PER1, PET117, PEX5, PFDN6, PGS1, PHACTR3, PHPT1, PI4K2B, PINX1, PIP4K2B, PJA2, PKNOX2, PKP4, PLCB3, PLSCR3, PMEL, PNMA3, PNMA6A, POLE4, PPARD, PPIG,
PPM1K, PPP1R12C, PPP1R3F, PPP2R5B, PPP4R2, PRELID1, PREP, PREPL, PRKCE, PRPF40A, PRR14, PRR3, PRRT2, PSD3, PSMB5, PTP4A1, PTP4A2, PTPN14, PTPN2, PYY, RAB11FIP3, RAB2A, RAB37, RAB7A, RAD51C,
RASAL1, RCE1, REEP4, RELT, RFT1, RGL2, RHBDL1, RIC8B, RING1, RIOK1, RLIM, RNF32, RNF40, RNF44, RNF7, RORA, RPLP0P2, RPRD1A, RPS18, RPS27, RUNDC3A, RUSC1, S1PR2, SAFB2, SAMD4B,
SARAF, SASH1, SCG3, SCO2, SCX, SEC24A, SECISBP2, SETD5, SEZ6L2, SH2D2A, SHANK1, SHC3, SIDT1, SIDT2, SIK1, SIK2, SIK3, SIRT2, SKIL, SKP1, SLC25A3, SLC25A46, SLC27A3, SLC39A5, SLC44A4,
SLC5A7, SLC7A3, SLC8A3, SLITRK2, SMAD1, SMARCD1, SNAP25, SNCAIP, SND1, SNORA28, SNORD84, SNX16, SPACA5, SPACA5B, SPAG7, SPI1, SREBF1, SRP54, SRPRA, SRSF1, SS18L1, SSBP3, SSTR2, SSTR5, STAMBP,
STAT3, STIM1, STUB1, STX5, SULT4A1, SURF2, SWI5, SYN1, TAF12, TAF2, TAF4, TAPT1, TBC1D10A, TBC1D32, TBX5, TCEAL7, TCEAL9, TDG, TENM3, TGIF2, TGIF2-RAB5IF, TH, TLE3, TLNRD1, TM9SF2,
TM9SF3, TM9SF4, TMEM131L, TMEM147, TMEM151A, TMEM175, TMEM256, TMEM256-PLSCR3, TMEM270, TMEM86A, TMTC4, TOB1, TOM1, TRAIP, TRAK1, TRAP1, TRAPPC10, TRIM65, TRIM66, TRMT2A, TRPC6, TSHZ1, TSPAN31, TSPYL1, TSSK3,
TTLL5, TUBGCP2, TXNDC5, TYMP, UAP1, UBA52, UBA6, UBALD1, UBN2, UBQLN1, UCK2, ULK2, UNCX, UNK, USP2, USP25, USP3-AS1, USP8, VAMP3, VIP, VWA7, WDR26, WFDC3, WNT10A, WNT11,
WNT2, XK, XPO7, YIF1B, YME1L1, YTHDC1, YTHDF1, YWHAH-AS1, YY1, ZBTB21, ZBTB33, ZBTB7A, ZCWPW1, ZFHX3, ZFP36L2, ZFTRAF1, ZFX, ZFY, ZHX2, ZIC4, ZIM2, ZMIZ1, ZNF184, ZNF367, ZNF438,
ZNF503-AS2, ZNF576, ZNF593, ZNF711, ZNF746, ZWILCH, ZZEF1
